CTD Gene-Chemical Interactions
Organism: Homo sapiens
Source: Harmonizome
Chemical-gene interactions curated from literature

GSTA1, GSTM1 (Picolines)
CXCL10, CXCL2 (cladosporin)
CRAT, EPHX1, EPHX2 (tridiphane; A dichlorobenzene that has formula C10H7Cl5O. (Chemical Entities of Biological Interest Ontology, CHEBI_82251))
AHR, ALDH3A1, CYP1A1, GCLC, NQO1 (indenoindole)
AR, ESR1, ESRRG, NR1I2, NR1I3 (4-cumylphenol)
CCL5, CSF2, CXCL8 (Hexanes)
PGR (Centchroman)
CYP2C19 (Meprobamate)
CCND1, CDK4, CDKN1A, RB1 (actein; A triterpenoid that has formula C37H56O11. (Chemical Entities of Biological Interest Ontology, CHEBI_70241))
ADRB3 (SR 59104A)
ACOX1 (Dicamba; A methoxybenzoic acid that is O-methylsalicylic acid substituted by chloro groups at positions 3 and 6. (Chemical Entities of Biological Interest Ontology, CHEBI_81856))
MAPK1, MAPK3 (NF023)
AKR1C3, CBR1 (oracine)
CAT, MMP2, MMP9, TIMP1 (isorhamnetin 3-O-glucoside)
CXCL10, ESR1, ESR2, IL6, RELA, SLC22A2 (bazedoxifene)
AKR1A1 (4-carboxybenzaladehyde)
DCT, TYR (pheomelanin)
PTGDR, TGFB1 (BW 245C)
KCNH2 (clobutinol)
SLC22A8 (Cephalosporins)
HRH2, HRH3, HRH4, IL16, NTF3, SLC22A3 (thioperamide; A primary aliphatic amine that has formula C15H24N4S. (Chemical Entities of Biological Interest Ontology, CHEBI_81391))
ACHE (dicrotophos; A dialkyl phosphate that has formula C8H16NO5P. (Chemical Entities of Biological Interest Ontology, CHEBI_38658))
CREB1 (NPC 15437)
CYP1A1, NR1I3 (tetrahydrogestrinone)
PDXK (Pyridoxal)
ABCB11, ABCG2 (HOE 33342)
CYP2A13, CYP2A6 (N-nitrosoguvacoline; A citraconoyl group that has formula C7H10N2O3. (Chemical Entities of Biological Interest Ontology, CHEBI_82512))
HPD (nitisinone)
ABCB1 (quinidinium)
BCO2, CYP1A2, NAT1, NAT2, SOD2 (Carotenoids)
